FAM200B (zinc finger BED-type containing 11)
Homo sapiens, ChEA3 tissue library, all tissues

Content: genes co-expressed with the factor in samples of this tissue

Co-expressed genes (300):
PDCD6IPP2, KB-1582A10.1, RPS12P2, SKP1, RPL17P49, RPL8P2, BEX1, BEX3, ATP6V1G1, RPS7P14, RWDD3, POMC, RP11-384B12.2, C18orf32, SRP14, CALM2, DGUOK, JAKMIP2, RP11-188I24.1, MLLT11, NDUFC1, GTF2A2, RPL6P2, SEPTIN7P2, CCDC90B,
SERF1A, BEX4, BLOC1S4, RP11-568J23.1, AC107983.4, FMC1, TMSB15B, DCTN6, SUMO1, RO60, COX7A2, TMSB15A, IMMP1L, SRP9, TLCD4-RWDD3, ARX, NDUFB6, MRPL33, CHCHD7, TMA7, COMMD6, PLA2G10, METTL5, GABARAPL2, ATP5PF,
TMEM14A, NDUFA1, SVBP, SUMO2, CTD-2248H3.1, GET1, UBE2V2, NREP, DPY30, TUBA1A, RP4-777O23.3, NDUFB3, BEX2, MORF4L1, ARL3, ATP5MJ, IFT81, MRPS18C, ATP5MK, RNFT2, PRPF38A, COX7B, SNRPE, BTBD8, C11orf58,
NBDY, ASB18, ENY2, STMP1, POLR2I, NDUFB4, SNRPG, UQCR10, FKBP3, KLHL7, CRIPT, RPS12P5, TRIM73, PCDHGB8P, MRPL42, ZNF32, NDUFS4, FBXO27, CFAP73, KIFAP3, SEM1, DYNLT2B, DYNLT1, GSTA4, ATP6V1D,
VPS29, RAB18, CWC15, MDP1, RBX1, OTUD6A, COX17, ZC3H6, KIF3A, IER3IP1, RP4-706A16.3, HMGB1P8, SARNP, PAIP2, ZNF43, MAP3K13, NDUFB1, COXFA4, GRTP1, SEPTIN7, SPCS1, STMN1, NDUFA5, NDUFC2-KCTD14, IFT22,
RP11-330M2.4, LIPT1, RBIS, BORCS7, CRYZL1, CEP15, H3-3A, TEX13C, GPRASP3, TIMM8B, PFN2, LYPLAL1, RPAIN, ZNF714, COX16, LAMTOR5, PAFAH1B3, ATL1, RNF7, PTBP2, DPH3, AMN1, KGD4, SMIM8, HIKESHI,
TZMP1, ATP5MG, CRMP1, SELENOK, SSBP1, GTF3C6, TMEM258, NKIRAS1, FXYD6, CXADR, LSM5, MAP1B, AKAP5, ZNF568, SCOC, ZNF677, PCDHB10, EEF1E1, GPR6, AOC4P, ZNF626, RPS27L, ZNG1F, NDUFA12, PTS,
C1orf52, PIN4, FNBP1L, SRP19, EIF1B, ANAPC15, RPL21, IFT25, PINLYP, CBR4, RPGRIP1L, COA3, BET1, KLHL20, PNPLA8, ETFRF1, TRAPPC2, PIGP, RFX3, PCDHA4, ATP5PO, AC002429.5, RCN2, MOB4, C17orf75,
CISD1, ZNF713, SDF2, CHRNB4, TMC1, RUFY2, RP11-515E23.1, DNAJC18, PPIL3, IZUMO2, BRK1, RP11-314A20.1, MYCBPAP, TCEANC, SPAG16, COX6C, TMEM256, LYRM2, FAXC, FAM229B, CTC-559E9.6, ZNF347, LINC02210, SAG, SLC7A14,
BTF3L4, ASCC1, RTN1, ZNF789, RUFY3, KLKP1, TCEAL5, SKA2, CHURC1-FNTB, TXNDC17, CFAP36, ZNF382, ZSWIM7, NDUFS5, MAGEH1, RPS12P26, MPLKIP, GDAP1, DEMA1, MEAF6, INA, RPL5P22, SNRPF, CLLU1, NAP1L3,
HMGN3, ZNHIT3, RP11-307A17.2, TBCA, SCG3, ZNF891, HIGD1A, CROCCP3, ZNF569, ZNF286B, CSRP2, SERF1B, ARLN, TCEAL9, UBL5, AP4S1, DUS4L, GTF2IRD2, HSPE1P10, SUN3, MORN4, EFCAB11, SSBP2, RAET1E, TIMM17B,
ATP5F1E, RP11-691N7.6, NOL4, ROMO1, ZBTB8B, FAM227A, UBE2E3, HNRNPDL, RP11-114H7.1, AC018738.2, POLR2G, TERF2IP, PAK3, ERGIC2, ELOC, ZNF675, TAGLN3, MED31, ODAPH, SPATA6L, CADM1, SNRNP27, ENPP5, SMDT1, CMB9-22P13.1
